Transcription factor: AT5G47390 (part 5 of 5)
Species: Arabidopsis thaliana
Database: AGRIS AtRegNet

DAP-seq targets, PMID 27203113, continued:
CYP88A3, CYP89A3, CYP89A6, CYP90D1, CYP94B1, CYP94C1, CYP94D1, CYP94D2, CYP96A1, CYP96A10, CYP96A4, CYP96A8, CYP97A3, CYP97B3, CYP98A3, CYS1, CYS2, CYSB, CYTC-1, CYTC-2, CYTC6A, CZF1, D2HGDH, DA1, DAA1,
DAC, DAD2, DAG1, DAN1, DAU2, DAW1, DAZ2, DCL2, DCL4, DCP1, DD18, DDB1A, DDB1B, DDF1, ddf2, DDL, DEAR2, DEAR3, DECOY, DEG10, DEG15, DEG3, DEG6, DEG7, DEG9,
DEK1, DEL2, DELTA-VPE, DER2.1, DER2.2, DES-1-LIKE, DES1, DET1, DFD, DFL1, DGK5, DGK6, DGL, DGR2, DHDPS2, DHNAT1, DHS, DI21, DIC2, DIM1A, DIM1B, DIN10, DIN11, DIN2, DIP2,
DIR5, DIR6, DIS1, DIS2, DiT2.2, DJ1C, DJ1F, DL1, DL1C, DL1D, DL3, DLAH, DML1, DML2, DMR6, DMT2, dNK, DNMT2, DOF2, DOF4.3, DOF4.5, DOF4.7, DOG1, DOGT1, DOT2,
DOT3, DOT4, DOX1, DPB, DPBF2, DPE1, DPMS2, DRB2, DREB19, DREB1A, DREB26, DREB2A, DRG1, DRH1, DRIP2, DRM1, DRM2, DRP3A, DRP3B, DRT100, DRT112, DSEL, DSS1(I), DTA4, DUF6,
DUF8, DUR, DVL21, DWF4, DYL1, E1 ALPHA, E2F1, EARLI1, EB1a, EB1C, EBF2, EBS3, ECI1, ECIP1, ECP63, ECR1, ECS1, ECT10, ECT2, ECT5, ECT7, EDA10, EDA12, EDA14, EDA16,
EDA18, EDA2, EDA21, EDA24, EDA30, EDA35, EDA36, EDA40, EDA6, EDE1, EDL2, EDS1, EDS16, EFE, EFS, EGL3, EHD1, EHD2, EID1, EIF2, EIF2 GAMMA, EIF3C, EIF3E, EIF4B2, eIF6A,
eIFiso4G2, EIL3, EIN2, EIN3, EIN4, ELC, ELF3, ELF4-L3, ELF4-L4, ELI3-1, ELI3-2, ELO1, ELO3, ELP, ELP2, EM1, EMB1025, EMB1030, emb1067, emb1129, EMB1135, emb1138, emb1187, emb1211, EMB1241,
emb1273, EMB1303, emb1345, emb1379, emb1417, emb1507, emb1579, emb1644, EMB1674, emb1796, EMB1865, EMB1895, emb1967, emb1997, EMB2001, EMB2024, emb2204, EMB2261, EMB2279, EMB2296, EMB2369, emb2394, emb2410, emb2411, EMB25,
EMB2654, EMB2730, emb2734, emb2737, EMB2743, emb2746, EMB2754, EMB2756, EMB2759, EMB2761, EMB2770, EMB2771, EMB2775, EMB2777, EMB2785, EMB2788, EMB2816, EMB2820, EMB3011, EMB3012, EMB3105, EMB3108, EMB3111, EMB3113, EMB3114,
EMB3120, EMB3127, EMB3129, EMB3135, EMB3137, EMB3142, EMB93, EMB976, EME1A, EMF1, EML1, EML2, ENDO4, ENDO5, ENODL13, ENODL18, ENODL20, ENP, ENT4, ENT6, EPF1, EPF2, EPR1, ERD10, ERD14,
ERD15, ERD3, ERD4, ERD5, ERDL6, ERF-1, ERF1, ERF104, ERF11, ERF13, ERF14, ERF3, ERF38, ERF4, ERF5, ERF71, ERF73, ERF8, ERMO2, Erv1, ESC, ESK1, ESL1, ESP3, ETC2,
ETFBETA, ETR1, EX1, EXGT-A3, EXL3, EXL4, EXL5, EXLB1, EXO70A1, EXO70B2, EXO70C2, EXO70D2, EXO70D3, EXO70E1, EXO70G2, EXO70H1, EXO70H5, EXP26, EXP3, EXPA10, EXPA11, EXPA15, EXPA21, EXPA23, EXPA4,
EXPA5, EXPA6, EXPA9, EXPB1, EXPB3, EXT13, EXT3, EXT4, F8H, FAB1B, FAB1C, FAC1, FAC19, FAD3, FAD5, FAD8, FAF2, FAF3, FAF4, FAH1, FAO3, FAR1, FAS1, FAS2, FBA1,
FBA4, FBA5, FBA7, FBD1, FBH1, FBH2, FBH3, FBH4, FBL17, FBP, FBR12, FBS1, FBS2, FBS4, FBW2, FC2, FD, FdC2, FDM5, FED A, FER, FES1, Fes1B, FEZ, FH19,
FH3, FH4, FH8, FHL, FHY1, FHY3, FIB2, FIE, FIM1, FIP1, FIP2, FKBP12, FKBP13, FKBP15-1, FLA10, FLA16, FLA21, FLA7, FLK, FLN1, FLP, FLR1, FLS2, FLS4, FLS5,
FLU, FMA, FMO GS-OX1, FMO GS-OX3, FNR2, FOA1, FOLB2, FOLB3, FOLK, FPS1, FQR1, FRA3, FRA8, FRO1, FRO4, FRO5, FRO6, FSD1, FSD2, FSD3, FT, FT1, FTRA1, FTRA2, FTSH1,
FTSH11, FTSH12, ftsh3, ftsh4, FU, FUG1, FUM1, FUM2, FUR1, FUS3, FUS6, FUS9, FUT10, FUT11, FUT12, FUT13, FUT4, FUT9, FVE, FY, FYD, FZF, FZR2, G-TMT, G1,
G18E, G2484-1, G6PD1, G6PD5, GA1, GA2, GA20OX1, GA20OX3, GA20OX4, GA20OX5, GA2OX2, GA2OX4, GA2OX5, GA2OX6, GA2OX8, GA3, GA3OX1, GA3OX3, GAD3, GAD5, GAE6, GAI, GalAK, GALK, GALS1,
GALS3, GAMMA CA1, GAMMA CA3, GAMT2, GAPA, GAPA-2, GAPC1, GAS41, GASA2, GAT1_2.1, GATA1, GATA11, GATA12, GATA14, GATA15, GATA19, GATA23, GATA29, GATA3, GATA4, GATA5, GATA7, GATA9, GATB, GATL2,
GATL3, GATL6, GAUT10, GAUT11, GAUT9, GBF1, GBF4, GBF6, GC4, GC6, GCH, GCN2, GCR1, GCS1, GCT, GDAP1, GDC1, GDH1, GDPD3, GDPD6, GDU1, GDU2, GDU4, GDU5, GER3,
GEX2, GFA2, GG1, GGH2, GGP3, GGPS1, GGPS2, GGR, GGT1, GGT2, GGT3, GH3.9, GH9A1, GH9A4, GH9B1, GH9B11, GH9B13, GH9B15, GH9B16, GH9B17, GH9B18, GH9B6, GH9C3, GHS1, GID1B,
GID1C, GIK, GIL1, GL2, GL22, GL3, GlcNAc1pUT1, GlcNAc1pUT2, GLDH, GLIP2, GLK2, GLL22, GLN1;4, GLP10, GLP5, GLR2.4, GLR2.6, GLR2.9, GLR3.3, GLT1, GLTP1, GLTP3, GLU1, GLX2-1, GLY2,
GLY3, GLYI4, GLYI7, GLYR2, GME, GMI1, GNL1, GNL2, GolS1, GolS10, GolS2, GolS5, GolS6, GONST2, GONST4, GORK, GOX2, GP ALPHA 1, GPAT1, GPAT3, GPAT6, GPK1, GPRI1, GPT1, GPX1,
GPX3, GPX6, GR-RBP2, GRF1, GRF10, GRF11, GRF13, GRF2, GRF3, GRF7, GRIK1, GRP2, GRP3S, GRP5, GRP7, GRX480, GrxC5, GRXS13, GSA2, GSH1, GSH2, GSL03, GSL05, GSL09, GSL1,
GSL10, GSL11, GSL12, GSNAP, GSR2, GSTF11, GSTF5, GSTF7, GSTL3, GSTU10, GSTU11, GSTU14, GSTU16, GSTU18, GSTU19, GSTU21, GSTU23, GSTU28, GSTU5, GSTU6, GSTU8, GSTU9, GSTZ2, GT-1, GT13,
GTA2, GTE2, GTE7, GTG1, GTR1, GTR2, GulLO2, GulLO3, GulLO6, GUN1, GUS1, GUS2, GUT15, GXM3, GYRA, GYRB1, GYRB2, HA4, HA8, HAB1, HAB2, HAC1, HAC2, HAF2, HAG1,
HAI1, HAI2, HAI3, HAK5, HAL3A, HAM1, HAM2, HAM3, HAOX1, HAP2, HAP8, Haspin, HAT14, HAT2, HAT22, HAT3, HAT9, HB-1, HB-12, HB-2, HB-7, HB-8, HB16, HB17, HB18,
HB21, HB23, HB24, HB26, HB31, HB32, HB33, HB34, HB40, HB5, HB52, HB53, HB6, HBI1, HBT, HCAR, HCC2, HCF136, HCF152, HCF164, HCF173, HCF208, HCF244, HCS1, HCS2,
HDA18, HDA7, HDG11, HDG3, HDG8, HDK, HDR, HDS, HDT4, HEB2, HEI10, HEMC, HEMD, HEME2, HERK1, HEXO3, HFR1, HGL1, HHP1, HHP3, HHP4, HINT 2, HINT3, HINT4, HIP1,
HIPL2, HIPP21, HIPP22, HIR2, HIS4, HISN6B, HIT1, HK1, HK2, HKL1, HL, HLS1, HMA1, HMA2, HMA3, HMG, HMG1, HMGB3, HMGB5, HMGB6, HMGS, HMT3, HO4, HOL2, HON5,
Hop1, HOS1, HPR, HPT1, HR1, HR3, HR4, HRS1, HS1, HSBP, HSC70-1, HSD3, HSFA1E, HSFA6A, HSFA6B, HSFB2A, HSFB3, HSFB4, HSI2, HSL1, HSL2, HSP1, HSP17.6II, HSP60, HSP60-3A,
Hsp89.1, HSPRO2, HST, HT1, HTA13, HTA2, HTA6, HTA7, HTB9, HTR11, HUB1, HVA22C, HVA22D, HVA22E, HVA22G, HVA22K, HVT1, HWI1, HXK1, HXK2, HXK3, HYD1, HYL1, HYR1, IAA1,
IAA14, IAA15, IAA16, IAA19, IAA2, IAA20, IAA28, IAA29, IAA30, IAA32, IAA7, IAA8, IAGLU, IAMT1, IAR1, IAR4, IBR10, IBR3, IBR5, ICE1, ICK1, ICK3, ICK5, ICK6, ICL,
ICME-LIKE2, ICS2, ICU2, IDD1, IDD14, IDD2, IDD4, IDD5, IDL3, IDL4, IGMT2, IGMT3, IGMT5, IGPD, IKU1, ILL3, ILL6, ILR2, ILR3, IMPA-2, IMPA-4, IMS2, IND, INT1, INT4,
INV-E, IOS1, IP5PII, iPGAM1, IPK1, IPP1, IPP2, IPS1, IPT1, IPT2, IPT3, IPT4, IPT9, IQD12, IQD14, IQD16, iqd2, IQD22, IQD25, IQD26, IQD27, IQD28, IQD29, IQD3, IQD30,
Iqd4, IRE1-1, IREG2, IRX12, IRX14, IRX3, IRX9-L, ISA3, ITN1, IVD, J11, J20, J3, J8, JAG, JAL33, JAL34, JAZ11, JAZ4, JKD, JMJ14, JMT, JR1, JRG21, KAB1,
KAI2, KAK, KAN2, KAPP, KAS III, KASI, KAT1, KAT3, KAT5, KCO6, KCR1, KCS1, KCS12, KCS15, KCS16, KCS4, KCS5, KCS8, KCS9, KDR, KEA4, KEG, KELP, KICP-02, KIN1,
KIN10, KINESIN-12B, KINESIN-13A, KING1, KLCR1, KNAT3, KNAT4, KNAT6, KNAT7, KNU, KOB1, KOR2, KP1, KRP2, KT1, KU70, KUF1, KUP10, KUP5, KUP6, KUP9, LAC1, LAC14, LAC3, LACS1,
LACS2, LACS4, LACS6, LAF1, LAP1, LAP5, LARP1a, LARP1b, LARP6a, LARP6b, LARP6c, LAS1, LATE, LAZ5, LBA1, LBD13, LBD15, LBD16, LBD18, LBD26, LBD27, LBD28, LBD29, LBD37, LBD38,
LBD39, LBD4, LBD40, LBD41, LBD42, LBD7, LBD9, LBO1, LCD1, LCR10, LCR12, LCR13, LCR19, LCR20, LCR21, LCR22, LCR23, LCR24, LCR29, LCR30, LCR31, LCR32, LCR35, LCR37, LCR42,
LCR43, LCR44, LCR47, LCR49, LCR5, LCR50, LCR56, LCR59, LCR6, LCR60, LCR61, LCR66, LCR69, LCR7, LCR73, LCR83, LCR84, LCV2, LD, LDA, LDL2, LDL3, LEA, LEC1, LecRK-I.9,
LECRKA4.2, LEJ1, LEP, LETM1, LETM2, LEW3, LFR, LFY, LGT5, LGT8, LHCA1, LHCA2, LHCA3, LHCA4, Lhca5, LHCB2.1, LHCB2.2, LHCB3, LHCB4.1, LHCB4.2, LHCB4.3, LHCB5, LHCB6, LHT1, LHT2,
LHT7, LHY, LigB, LIL3:1, LIN2, LINC1, LINC2, LINC3, LINC4, LIP1, LNG2, LOB, LOG1, LOG2, LOG4, LOG6, LOG7, LOH2, LOJ, LOL1, LON1, LON2, LON3, LON4, LOS1,
LOV1, LOX1, LOX2, LOX3, LOX5, LP1, LPAT2, LPD1, LpxA, LpxB, LpxD1, LpxD2, LpxK, LQY1, LRL1, LRS1, LSH1, LSH5, LSH6, LSH7, LSH8, LSM1A, LSM8, LSP1, LST8-1,
LSU1, LSU3, LTA3, LTI78, LTL1, LTO1, LTP, LTP2, LTP3, LTP5, LTP6, LTPG2, LUH, LUP1, LUP2, LUP5, LURE1.6, LUT2, LYK3, LYK4, LYK5, LYM2, LYM3, LysoPL2, MAA3,
MAC3B, MAD1, MAF1, MAF3, MAF4, MAK10, MAKR2, MAKR3, MAKR5, MAKR6, MAM1, MAN2, MAP18, MAP1D, MAP3KA, MAP65-1, MAP65-5, MAP65-8, MAP70-1, MAP70-2, MAP70-4, MAP70-5, MAPKKK13, MAPKKK14, MAPKKK16,
MAPKKK21, MAPKKK9, MAT3, MAX2, MBD10, MBD6, MBF1C, MBP1, MC4, MC9, MCM2, MCM3, MCM4, MCM5, MCM8, MDAR4, MDO1, MEA, MEB1, MEB2, MED19A, MED21, MEE12, MEE13, MEE14,
MEE18, MEE20, MEE25, MEE27, MEE29, MEE3, MEE31, MEE34, MEE38, MEE44, MEE47, MEE51, MEE56, MEE62, MEE66, MEE69, MEE8, MEF14, MEF21, MEF22, MEF3, MEF8S, MEI1, MEK1, MEKK1,
MEKK3, MEMB11, MENG, MEO, MES10, MES11, MES13, MES3, MES7, MES8, MES9, MET1, Mfl1, MGL, MGP, MGP2, MGP3, MGT5, MGT6, MGT9, MHX, MIOX2, MIOX4, MIPS1, MIPS3,
MIR156e, MIR156g, MIR157a, MIR157b, MIR160a, MIR162b, MIR163, MIR164b, MIR164c, MIR166a, MIR166e, MIR167a, MIR167d, MIR168a, MIR168b, MIR169a, MIR169b, MIR169e, MIR169h, MIR169i, MIR169k, MIR171b, MIR171c, MIR172b, MIR172d,
MIR173, MIR319a, MIR319b, MIR319c, MIR390a, MIR390b, MIR391, MIR394a, MIR395a, MIR395d, MIR396a, MIR396b, MIR397a, MIR399a, MIR399c, MIR399e, MIR400, MIR404, MIR405a, MIR413, MIR417, MIR418, MIR426, MIR447a, MIR773a,
MIR774a, MIR776, MIR778, MIR825, MIR827, MIR832, MIR833a, MIR836, MIR841a, MIR843, MIR845a, MIR845b, MIR852, MIR861, MIR862, MIR863, MIR865, MIR866, MIR867, MIR869, MIRO2, MIRO3, MK, MKK10, MKK2,
MKK3, MKK4, MKK5, MKK9, ML1, ML3, ML4, ML5, MLO12, MLO14, MLO15, MLO2, MLO8, MLO9, MLP31, MLP329, MLP43, MLS, MMT, MOM, MOR1, MOS7, MOT1, MP, MPK14,
MPK16, MPK17, MPK18, MPK19, MPK2, MPK20, MPK5, MPK6, MPK7, MPK9, MPL1, MRD1, MRH6, MRN1, MRU1, MS2, MS5, MSBP1, MSH3, MSH5, MSI3, MSL10, MSL3, MSL5, MSL6,
MSL9, MSR2, MSRA5, MSRB2, MSRB3, MSRB5, MSRB8, MSRB9, MSS3, MST1, MT1C, mtACP2, MTHFR1, mtHsc70-1, mtLPD1, mtLPD2, MTM1, MTM2, MTO1, MTR4, MUB6, MUG4, MUG6, MUG7, MUR4,
MUS81, MYA1, MYA2, MYB0, MYB10, MYB100, MYB101, MYB104, MYB105, MYB107, MYB108, MYB109, MYB110, MYB112, MYB114, MYB115, MYB116, MYB117, MYB118, MYB119, MYB120, MYB121, MYB14, MYB19, MYB2,
MYB20, MYB21, MYB22, MYB23, MYB24, MYB25, MYB27, MYB28, MYB3, MYB30, MYB305, MYB31, MYB32, MYB33, MYB36, MYB39, MYB4, MYB40, MYB41, MYB42, MYB43, MYB45, MYB47, MYB49, MYB5,
MYB51, MYB52, MYB53, MYB55, MYB56, MYB58, MYB59, MYB6, MYB61, MYB63, MYB64, MYB66, MYB68, MYB7, MYB70, MYB72, MYB73, MYB76, MYB78, MYB79, MYB81, MYB84, MYB85, MYB86, MYB87,
MYB9, MYB92, MYB93, MYB95, MYB96, MYBL2, MYC4, NAC004, NAC007, NAC011, NAC012, NAC015, NAC019, NAC020, NAC023, NAC024, NAC028, NAC038, NAC044, NAC046, NAC047, NAC048, NAC049, NAC052, NAC057,
NAC060, NAC061, NAC063, NAC065, NAC067, NAC069, NAC074, NAC076, NAC080, NAC082, NAC083, NAC088, NAC089, NAC093, NAC095, NAC1, NAC100, NAC102, NAC103, NAC13, NAC2, NAC3, NAC6, NACA2, NADK1,
NADK2, NADP-ME1, NADP-ME3, NAGK, NAI1, NAKR2, NAKR3, NAM, NAMT1, NANA, NAP, NAP12, NAP1;3, NARA5, NAS1, NAS3, NATA1, NBR1, NBS1, NCED2, NCED3, NCED4, NCED9, NCRK, NDA2,
NDB1, NDC1, NdhL, NdhT, NdhU, NDL1, NDPK2, NDT1, NEDD1, NEET, NEK2, NEK3, NEK6, NET1A, NF-YA10, NF-YA2, NF-YA3, NF-YA4, NF-YA7, NF-YA8, NF-YA9, NF-YB10, NF-YB3, NF-YB4, NF-YB5,
NF-YC1, NF-YC11, NF-YC4, NF-YC5, NF-YC6, NF-YC7, NF-YC9, NFD2, NFD5, NFS1, NFU1, NFXL2, NGA1, NGA2, NGA3, NHD1, NHL1, NHL12, NHL2, NHO1, NHX1, NHX2, NHX5, NIA2, NiaP,
NIC2, NIH, NIK3, NIP1;2, NIP2, NIP3;1, NIP4;1, NIP4;2, NIP5;1, NIT1, NIT2, NIT3, NIT4, NLM1, nMAT1, NMD3, NodGS, NOF1, NOI, NOP56, NOV, nPAP, NPC5, NPG1, NPGR2,
NPL41, NPQ1, NPQ6, NPR1, NPSN13, NPY3, NPY4, NQR, NRAMP1, NRAMP3, NRP1, NRP2, NRPA2, NRPB1, NRPB3, NRPB4, NRPB5, NRPB6A, NRPB6B, NRPB7, NRPD1A, NRPD4, NRT1.1, NRT1.5, NRT1.8,
NRT1:2, NRT2.2, NRT2.3, NSF, NSH3, NSH5, NSI, NSP1, NST-K1, NTF2A, NTL, NTL8, NTMC2T2.1, NTMC2T5.1, NTMC2T5.2, NTMC2T6.2, NTRC, NTT, NUA, NUB1, NUDT10, NUDT11, NUDT17, NUDT18, NUDT2,
NUDT20, NUDT21, NUDT24, NUDT5, NUDT7, NUDT8, NUDX14, NUDX15, NVL, OBE2, OBP1, OBP2, OCT1, OCT2, OCT4, OEP16-3, OEP37, OFP1, OFP14, OFP15, OFP17, OFP18, OFP3, OFP9, OHP2,
OLEO2, OLEO3, OMR1, OMT1, OPS, OPT4, OPT7, OPT8, OPT9, ORA47, ORA59, ORC3, ORC4, ORC5, ORG4, ORP2A, ORP2B, ORP3B, ORP3C, ORTHL, OSB1, OSB3, OSM34, OST1, OTP43,
OTP81, OVA4, OVA6, OVA9, OXA1, OXA1L, OXP1, OXS2, OXS3, OZF1, OZF2, P1R1, P1R3, p24beta2, P4H13, P4H5, P5CS1, P5CS2, PAA1, PAA2, PAB4, PAB7, PABN1, PAC1, PAD2,
PAD3, PAE1, PAH1, PAH2, PAI2, PAL1, PAL4, PAM1, PAM68, PANK2, PAO1, PAO4, PAO5, PAP1, PAP11, PAP14, PAP15, PAP17, PAP2, PAP25, PAP27, PAP3, PAP6, PAP85, PAR1,
PAR2, PARG2, PARP2, PAS1, PAS2, PAT2, PATL1, PBA1, PBB1, PBC1, PBCP, PBD1, PBE1, PBP1, PBRP, PBS1, PCAP1, PCFS4, PCK2, PCME, PCR1, PCR2, PD1, PDCB5, pde191,
PDE312, PDE327, PDE334, PDE337, PDE338, PDE340, PDF1.2b, PDF1.4, PDF1.5, PDF2, PDF2.1, PDH-E1 ALPHA, PDIL1-2, PDIL1-3, PDIL2-3, PDK, PDK1, PDLP8, PDS1, PDV1, PDX1.1, PEI1, PEL3, PEN2, PEN3,
PER4, PERK11, PERK13, PERK2, PERK5, PERK6, PERK7, PERK8, PES1, PETE1, PEX1, PEX11B, PEX12, PEX13, PEX14, PEX19-2, PEX3-1, PEX7, PFA-DSP1, PFA-DSP2, PFA-DSP3, PFD1, PFD3, PFD5, PFD6,
PFK1, PFK2, PFK3, PFK5, PFK6, PFK7, PFL, PFT1, PG2, PGA4, PGAZAT, PGGT-I, PGIP1, PGK, PGL1, PGL34, PGL5, PGLCT, PGLP2, PGM, PGM2, PGM3, PGPS2, PGSIP1, PGSIP3,
PGSIP8, PHB2, PHB3, PHB7, PHE1, PHF1, PHL1, PHO1;H1, PHO2, PHOT1, Phox1, Phox3, PHP, PHS1, PHT1;7, PHT1;9, PHT3;3, PHT4;6, PHYA, PHYLLO, PI, PI-4KBETA1, PI-4KBETA2, PI4K GAMMA 4, PI4K GAMMA 7,
PID, PID2, PIF3, PIF4, PIF7, PIL5, PIL6, PIN1, PIN4, PIN6, PIN7, PIP2;4, PIP2;5, PIP2A, PIP2B, PIP3, PIP5K2, PIRL2, PIRL3, PIRL4, PIRL5, PIRL6, PIRL9, PIS2, PIT1,
PK1, PK1B, PKS1, PKS4, PKT3, PLA2-BETA, PLAT3, PLC5, PLDALPHA1, PLDALPHA2, PLDBETA1, PLDDELTA, PLDEPSILON, PLDGAMMA1, PLDP1, PLDP2, PLP1, PLP4, PLP6, PLP8, PLPB, PLR1, PLS, PLT1, PLT2,
PM-ANT, PMAT1, PMAT2, PMD1, PMD2, PME3, PME5, PME61, PMEI5, PMEPCRA, PMM, PMT1, PMT6, PNC2, PNG1, PNP-A, PnsB2, PnsB3, PnsB4, PnsB5, PnsL1, PNT1, POK, POK2, POLA3,
PORA, PORB, PP2-A11, PP2-A12, PP2-A13, PP2-A14, PP2-A2, PP2-A3, PP2-A4, PP2-A7, PP2-B1, PP2-B12, PP2-B15, PP2-B5, PP2A, PP2A-1, PP2C52, PP2C74, PP2CA, PPa3, PPa4, PPa6, PPC1, PPC2, PPC3,
PPCK1, PPD1, PPD6, PPDK, PPH, PPL1, pPLAIIIbeta, PPOX, PPR2, PPR336, PPT1, PR1, PRA1.C, PRA1.F4, PRA1.G2, PRAF1, PRD1, PRE1, PREP2, PRH75, PRHA, PRK, PRK2A, PRK4, PRK5,
PRL1, PRMT11, PRMT4A, PROPEP5, ProT3, PRP2, PRP3, PRP39, PRP40A, PRP40B, PRPL35, PRR1, PRR5, PRS, PRS3, PRSL1, PRT1, PRX52, PRXR1, PSAD-1, PSAD-2, PSAE-1, PSAF, PSAH-1, PSAL,
PSAN, PSAT1, PSB27, PSB28, PSBO1, PSBQ-2, PSBQA, PSBR, PSBTN, PSBW, PSBX, PSD, PSD2, PSEUDOSRKA, PSF1, PSK1, PSK3, PSK4, PSK5, PSKR1, PSRP2, PSRP3/1, PSRP4, PSRP5, PSRP6,
PTAC12, PTAC13, PTAC16, PTAC3, PTAC6, PTF1, PTL, PTM, PTP1, PTR2, PTR3, PTR5, PTR6, PUB15, PUB17, PUB18, PUB22, PUB23, PUB24, PUB25, PUB26, PUB39, PUB8, PUCHI, PUM11,
PUM12, PUM15, PUM16, PUM17, PUM19, PUM24, PUM4, PUM5, PUM6, PUM9, PUP1, PUP14, PUP18, PUP2, PUP3, PUP4, PUP6, PUT2, PUT4, PUX2, PUX5, PWD, PXMT1, PXN, PYD1,
PYD4, PYK10, PYL10, PYL13, PYL4, PYL6, PYL7, PYR4, PYRB, PYRD, QPT, QQS, QQT1, QQT2, QRT1, QRT2, QS, QSOX1, QSOX2, QUA1, QUA3, QUL2, QWRF2, RAB7A, RAB8C,
RABA4C, RABA4E, RABA5E, RABA6a, RABB1C, RABC2A, RABG1, RABG3A, RABG3E, RABH1c, RABH1d, RABH1e, RAC10, RAC2, RAD23C, RAD23D, RAD50, RAD51B, RAD52-1, RAD52-2, RAD9, RALF1, RALFL11, RALFL12, RALFL15,
RALFL18, RALFL19, RALFL22, RALFL29, RALFL3, RALFL30, RALFL32, RALFL4, RALFL5, RAN4, RANGAP2, RAP, RAP2.10, RAP2.2, RAP2.4, RAP2.6, RAP2.7, RAP74, RARE1, RAV1, RAV2, RBCS1A, RBCS2B, RBCS3B, RbcX1,
RBK2, RBL, RBL1, RBL2, RBL7, RBOH F, RBOHB, RBOHD, RBP1, RBP45B, RBP47A, RBP47B, RBP47C', RBR1, RCA, RCAR1, RCAR3, RCI2A, RCI3, RCK, RCY1, RD19, RD20, RD21A, RD22,
RDM4, RDUF1, RE2, RECQ4B, RECQL2, RecQl3, REF4, REF6, REN1, REV, REV3, RFC2, RFC3, RFI2, RFR1, RGD3, RGE1, RGF4, RGF5, RGL2, RGP1, RGP2, RGP4, RGP5, RGTB2,
RGXT1, RH20, RH36, RHA1, RHA1A, RHA1B, RHA2B, RHA3A, RHA3B, RHB1A, RHC1A, RHD1, RHD4, RHF2A, RHS6, RHS8, RIBA3, RIC10, RIC2, RIC3, RIC5, RIE1, RIK, RIN13, RIN3,
RIN4, RING, RING1B, RIP5, RIPK, RK3, RKD1, RKD4, RL2, RL3, RL4, RL5, RL6, RLK, RLK1, RLK4, RLK902, RLM3, RLP1, RLP18, RLP20, RLP22, RLP24, RLP31, RLP35,
RLP37, RLP38, RLP4, RLP42, RLP43, RLP5, RLP51, RLP55, RLP56, RLP9, RLT2, RMA1, RMA2, RMA3, RMI1, RMV1, RNEE/G, RNL, RNR1, RNS1, ROC1, ROC2, ROC3, ROC7, ROD1,
ROF1, ROP2, ROPGAP3, ROPGEF10, ROPGEF11, ROPGEF3, ROPGEF4, ROT3, ROT4, ROXY2, RP1, RPA2, RPA32B, RPB5E, RPC14, RPI2, RPL10B, RPL12-A, RPL15, RPL18AA, RPL21C, RPL23AB, RPL24, RPL4, RPL5B,
RPN12a, RPN1B, RPP13, RPP27, RPP4, RPP5, rps15ab, rps15ae, RPS18C, RPS19, RPS6, RPT2, RPT4A, RR1, RR10, RR12, RR16, RR17, RR19, RR20, RR21, RR22, RR23, RR24, RR3,
RRA3, RRTF1, RS2Z33, RS31, RSH2, RSH3, RSL1, RSL2, RST1, RSU1, RSW10, RSW3, RSZ21, RTFL1, RTFL10, RTFL11, RTFL12, RTFL14, RTFL16, RTFL17, RTFL18, RTFL21, RTFL4, RTFL7, RTFL8,
RTFL9, RTL1, RTM1, RTM2, RTV1, RUG1, RUG3, RUL1, RUP1, RUS1, RUS2, RVE1, RWA2, RWA4, RXW8, SAB, SAC3B, SAC51, SAD2, SADHU1-2, SADHU3-1, SADHU4-1, SADHU5-2, SADHU9-1, SAE2,
SAG13, SAG20, SAG21, SAH7, SAM-2, SAMC1, SAMC2, SAMTL, SAP130a, SAP18, SAP7, SAPX, SAR1, SARD1, SARK, SAT32, SAUR21, SAUR36, SAUR9, SBE2.2, SBH1, SBI1, SBP1, SBP3, SBT1.3,
SBT3.5, SC3, SCAB1, SCAMP2, SCAMP3, SCAR2, SCC3, SCD1, SCE1, SCL1, SCL13, SCL21, SCL8, SCO1, SCO2, scpl10, SCPL11, SCPL12, SCPL13, scpl2, scpl21, scpl25, SCPL27, scpl30, scpl31,
SCPL32, scpl33, SCPL34, scpl35, scpl38, scpl40, scpl41, scpl44, SCPL45, scpl47, SCPL51, scpl6, SCPL9, SCR, SCRL10, SCRL12, SCRL15, SCRL16, SCRL17, SCRL20, SCRL21, SCRL28, SCRL3, SCRL5, SCRL7,
SCRL8, SCRL9, SD2-5, SDC, SDE3, SDF2, SDG11, SDG14, SDG16, SDG2, SDG20, SDG25, SDG29, SDG37, SDG4, SDH7, SDHAF2, SDIR1, SDN2, SDN3, SDR4, SDR5, SE, SEC1A, SEC1B,
SEC5A, SEC5B, SECE1, SEH, SEOa, SEOR1, SEP1, SEP2, SEP3, SEP4, SERAT2;1, SERK2, SERK4, SERK5, SERPIN1, SESA1, SESA2, SESA5, SEU, SEX1, SFC, SFP1, SFP2, SFR2, SGF29a,
SGP2, SGS3, SGT1A, SHA, SHA1, SHL1, SHM2, SHM4, SHM7, SHN1, SHOC1, SHP1, SHW1, SHY2, SIG2, SIG4, SIM, SIP1, SIP2, SIP2;1, SIP3, SIR, SIZ1, SK11, SK12,
SK16, SK18, SK2, SK3, SK41, SKdZeta, SKIP1, SKIP2, SKIP3, SKIP4, SKL2, SKOR, SKP1, sks16, sks17, SKS2, sks4, sks5, SKS6, sks7, SKU5, SLAH3, SLAH4, SLD1, SLK3,
SLO2, SLY2, smB, SMC5, SMC6A, SmD3, SMG7, SMO1-1, SMP1, SMZ, SNAP33, SNC1, SNF7.2, SNG1, SNL3, SNL4, SNM1, SNOR105, SNOR108, SNOR30, SnRK1.3, SNRK2-8, SNRK2.1, SNRK2.10, SNRK2.2,
SNRK2.5, SNRK2.9, SNX1, SOB3, SOBIR1, SOG1, SOS1, SOS3, SOS4, SOT16, SOT17, SOT18, SOUL-1, SP1L1, SP1L4, SP1L5, SPA2, SPD1, SPDS3, SPH8, SPHK2, SPI, SPK1, SPL12, SPL14,
SPL15, SPL4, SPL8, SPP1, SPPL2, SPR1, SPX1, SPY, SQE2, SQE3, SQE6, SQP2, SR1, SR30, SRF2, SRF4, SRF6, SRF7, SRFR1, SRP2, SRP3, SRS, SRS2, SRS3, SRS4,
SRS7, SRT1, SS2, SS3, SSI2, SSL4, SSP, SSR16, ST2A, STE1, STI, STIPL1, STM, STOP1, STP1, STP14, STP2, STP4, STP6, STP9, STS, STT3A, STY17, STY2, STY46,
STY8, STZ, SUA, SUB1, SUC1, SUC2, SUC6, SUC7, SUC8, SUC9, SUFE2, SULTR1;1, SULTR2;1, SULTR3;1, SULTR3;4, SULTR3;5, SULTR4;1, SULTR4;2, SUMM2, SUN2, SUP, SUR1, SUS1, SUS2, SUV2,
SUVH1, SUVH2, SUVH3, SUVH5, SUVH7, SUVH9, SUVR4, SUVR5, SVB, SVP, SVR1, SVR7, SWEET1, SWEET10, SWEET11, SWEET12, SWEET13, SWEET17, SWEET2, SWEET3, SWEET4, SWEET6, SWEET8, SWEET9, SWEETIE,
SWI3C, SWP, SYN4, SYNC3, SYP112, SYP122, SYP131, SYP132, SYP31, SYTB, SZF1, TAF12, TAF5, TAFII15, TAFII59, TAO1, TAP46, TAPX, TAR1, TAR2, TAS1B, TAS3, TAS3b, TAT7, TBL10,
TBL12, TBL13, TBL14, TBL20, TBL25, TBL26, TBL28, TBL32, TBL33, TBL34, TBL36, TBL4, TBL41, TBL42, TBL43, TBL5, TBL7, TBL8, TBP1, TCH4, TCL1, TCL2, TCP12, TCP15, TCP16,
TCP17, TCP2, TCP5, TCP8, TDP1, TDR1, TDT, TDX, TED4, TEJ, TEM1, TERT, TES, TET12, TET14, TET15, TET5, TET8, TFIIB, TFL2, TGA1, TGA10, TGA9, TGG2, TGH,
TH7, TH8, THAS1, THE1, THFS, THI1, THM1, THO1, THO2, THY-1, THY-2, TI1, TIC, Tic20-I, TIC21, Tic22-IV, Tic32-IVa, TIFY7, TIL, TIL2, TIM13, TIM44-2, TIM9, TINY2, TIP2;2,
TKPR2, TL29, TLL1, TLP-3, TLP1, TLP11, TLP18.3, TLP2, TLP7, TLP8, TLP9, TMK1, TMT1, TMT2, TO1, TO2, TOC1, TOC159, Toc90, TOE2, TOE3, TOM2A, TOM3, TOM5, TOP1ALPHA,
TOPII, TOPP4, TOPP5, TOPP6, TOR, TPK1, TPK4, TPL, TPLATE, TPP, TPP2, TPPD, TPPI, TPR12, TPR15, TPR16, TPR2, TPR6, TPR7, TPS02, TPS04, TPS1, TPS10, TPS11, TPS13,
TPS21, TPS7, TPS8, TPS9, TPX1, TRA2, TRB2, TRB3, TRFL1, TRFL10, TRFL3, TRI, TRM10, TRM11, TRM13, TRM17, TRM18, TRM21, TRM25, TRM3, TRM30, TRM33, TRM8, TRM82, TRN1,
TRN2, TRO, TRP1, TRXF1, TRXF2, TRY, TRZ4, TS1, TSA1, TSB1, TSD2, TSF, TSK, TT10, TT2, TT4, TT5, TT8, TTG1, TTL1, TTL2, TTL3, TTN1, TTN5, TTN7,
TUA2, TUA3, TUA4, TUA5, TUB1, TUB2, TUB8, TUB9, Tudor1, TWN2, TXND9, TZP, U1A, U2A', U4.2, U6-29, U60.1F, UAH, UBA1, UBC10, UBC14, UBC17, UBC19, UBC20, UBC23,
UBC27, UBC28, UBC36, UBC4, UBC5, UBC6, UBC7, UBC8, UBL5, UBP1, UBP11, UBP13, UBP14, UBP16, UBP2, UBP21, UBP22, UBP27, UBP3, UBP5, UBP6, UBP9, UBQ1, UBQ10, UBQ12,
UBQ14, UBQ4, UBQ6, UCC1, UCH1, UCH3, UCN, UCNL, UEV1D-4, UFO, UGD1, UGD2, UGE1, UGE3, UGE5, UGP1, UGP2, UGP3, UGT72E1, UGT72E2, UGT72E3, UGT73C1, UGT73D1, UGT74D1, UGT74E2,
UGT75B2, UGT76C2, UGT78D2, UGT80B1, UGT84A1, UGT84A2, UGT85A1, UGT85A2, UGT85A3, UK/UPRT1, UKL3, UKL4, ULP1D, ULT1, UMAMIT10, UMAMIT11, UMAMIT13, UMAMIT17, UMAMIT19, UMAMIT20, UMAMIT21, UMAMIT23, UMAMIT24, UMAMIT29, UMAMIT30,
UMAMIT31, UMAMIT32, UMAMIT34, UMAMIT35, UMAMIT41, UMAMIT42, UMAMIT44, UMAMIT45, UMAMIT46, UMAMIT47, UMAMIT7, UMAMIT8, UND, UNE1, UNE14, UNE18, UNE4, UPB1, UPI, UPL1, UPL5, UPL6, UPS2, URO, USP,
UTR1, UTR2, UTR5, UTR6, UVH3, UVH6, UVR8, UXS5, VAD1, VAG2, VAMP713, VAMP714, VAMP727, VAMP728, VAR2, VCL1, VCS, VDAC3, VEL1, VEL2, VFB2, VFB3, VGDH1, VGDH2, VGT1,
VHA-A1, VHA-A3, VIM1, VIN3, VIP1, VIT1, VLN1, VLN3, VLN4, VMA10, VND7, VOZ2, VPS11, VPS15, VPS2.2, VPS20.1, VPS24.1, VPS26A, VPS28-2, VPS35C, VPS41, VPS9A, VRN5, VSP1, VSR1,
VSR3, WAKL5, WAT1, WAV2, WAVE2, WAVE5, WAVH1, WCRKC1, WDR55, WDR5b, WES1, WIH1, WIH2, WIH3, WIN1, WIN2, WIP4, WIT1, WLIM2b, WNK1, WNK10, WNK2, WNK7, WNK9, WOL,
WOX11, WOX12, WOX2, WOX7, WOX8, WPP1, WPP2, WPP3, WR3, WRI4, WRKY13, WRKY14, WRKY17, WRKY18, WRKY19, WRKY20, WRKY21, WRKY22, WRKY24, WRKY27, WRKY28, WRKY30, WRKY31, WRKY35, WRKY38,
WRKY39, WRKY40, WRKY41, WRKY42, WRKY46, WRKY47, WRKY48, WRKY51, WRKY53, WRKY54, WRKY56, WRKY57, WRKY58, WRKY61, WRKY62, WRKY65, WRKY67, WRKY69, WRKY70, WRKY71, WRKY74, WRKY75, WRKY8, WRR4, WSIP2,
WTF1, XBAT31, XBAT35, XBCP3, XCP1, XDH2, XEG113, XERICO, XERO1, XI-I, XIA, XIC, XIE, XIF, XIG, XIH, XIJ, XIK, XIP1, XK-2, XND1, XPB1, XPL1, XRCC2, XRCC4,
XRN2, XRN3, XRN4, XTH1, XTH11, XTH12, XTH16, XTH2, XTH21, XTH24, XTH29, XTH30, XTH31, XTH33, XTH4, XTH5, XTH7, XTH8, XW6, XXT3, XXT5, XYL1, XYL4, XYP2, YAB2,
YAB3, YAK1, YLMG1-1, YLMG1-2, YLMG2, YLS7, YSL2, YSL5, YSL6, YSL7, YUC10, YUC2, YUC3, YUC4, YUC5, YUC6, YUC8, YY1, ZAR1, ZAT7, ZCF125, ZCF37, ZCF61, ZCW7, ZEU1,
ZF1, ZF14, ZF2, ZFHD1, ZFN1, ZFP1, ZFP10, ZFP2, ZFP4, ZFP5, ZFP8, ZIF1, ZIGA4, ZIP10, ZIP4, ZIP5, ZIP7, ZIP8, ZML1, ZPR1, ZPR3, ZPR4, ZW18, ZW2, ZW9
